GO term: regulation of conidium formation
Species: Aspergillus nidulans FGSC A4
Database: Gene Ontology annotations
Description: Any process that modulates the frequency, rate or extent of conidium formation, a process of producing non-motile spores, called conidia, via mitotic asexual reproduction in higher fungi. Conidia are haploid cells genetically identical to their haploid parent. They are produced by conversion of hyphal elements, or are borne on sporogenous cells on or within specialized structures termed conidiophores, and participate in dispersal of the fungus.
Identifier: GO:0075306
Parent terms: is a regulation of asexual sporulation; is a regulation of cell development
Regulates: regulates conidium formation
Child terms with annotated genes: positive regulation of conidium formation (12); negative regulation of conidium formation (8)
Aspect: biological process
Evidence codes: IBA biological aspect of ancestor; IGI genetic interaction; IMP mutant phenotype

Genes annotated directly (10):
- ANIA_08261 (cyclin-dependent serine/threonine-protein kinase phoA): acts upstream of or within, IMP PMID:9670015
- fadA: acts upstream of or within, IGI with AspGD:ASPL0000002124 PMID:8895563; IMP PMID:8895563
- flbA (developmental regulator FlbA): acts upstream of or within, IMP PMID:7830576
- flbC (protein flbC): acts upstream of or within, IMP PMID:20624219
- gpgA (protein gpgA): acts upstream of or within, IMP PMID:15944346
- rasA (Ras family GTPase rasA): acts upstream of or within, IMP PMID:8035812
- srrA: acts upstream of or within, IMP PMID:17630329
- sskA (protein sskA): acts upstream of or within, IMP PMID:17630329
- tcsA: acts upstream of or within, IMP PMID:10905426
- tmpA (integral membrane protein TmpA): involved in, IBA | acts upstream of or within, IMP PMID:16420356

Further genes annotated to more specific terms (20):
abaA, ANIA_01661, ANIA_08129, brlA, cyaA, dop1, esdC, flbB, flbD, flbE, fluG, ganB, ivoA, lreA, medA, phoB, sfaD, stuA, velB, wetA
